# ZIC2 (Zic family zinc finger 2)

Organism: Homo sapiens
Source: ChEA3 tissue library, fibroblast
Content: genes co-expressed with the factor in samples of this tissue

Co-expressed genes (300):
CBX2, KCNQ2, VANGL2, CLDN6, YBX2, VRTN, DENND1C, LSR, PRSS8, KCNK5, LRRN1, GLDC, LARGE2, SPTBN2, F11R, FGFR2, CGN, AIF1L, COL26A1, CDH1, AP1M2, SALL2, MAL2, MYCN, SINHCAF,
CXADR, RCOR2, EPHA1, ALPL, PHC1, GRIK5, GPC4, N4BP3, CCDC88C, UGT3A2, SLC16A1, WNK2, PRR36, IQGAP2, DSG2, RNF44, CAMKV, PCDH1, SBK1, CD24, IGLON5, SLC7A3, NKAIN1, MAP7, COL9A3,
FGFBP3, IGDCC3, PTPRZ1, KDF1, RIMS4, JPH1, RIMS3, LIN28A, NALF2, SPINT1, EPCAM, SORL1, OTX2, GABRB3, PHF21B, SALL4, TMEM125, FBN3, MEX3A, CNMD, EPHX3, LRATD2, TMEFF1, CNTNAP2, CHST4,
HOOK1, CACNA2D2, PODXL, NLGN4X, GALNT17, B4GALNT3, PRSS50, CRABP1, CRIPTO, CAMSAP3, FGFR4, GPR27, SYT6, ADRA2B, PDZD4, GPRIN2, SYT3, CBLC, CDH3, CELSR3, STK26, CACNA1B, CGNL1, HCN4, PALD1,
ANO9, JPH3, LIN28B, PRSS45P, KIF21B, ENTREP2, ZFP42, TUBB2B, SCG3, LCK, PROM1, SEPHS1, CDC42BPG, PRKCG, IGSF9B, ZSCAN10, CRIP3, ESRP1, PLA2G3, TUNAR, ARHGAP4, CYP2S1, IGF2BP1, ACTN3, NECTIN1,
COBL, WSCD1, CACNG5, LY6L, KDR, NUP210, PLPPR3, DSC2, PROKR1, POLR3G, PLEKHG4B, TC2N, HSD11B2, RAB11FIP4, NMRK2, KLHL23, IGSF21, GPC3, AFDN, JARID2, TAFA4, CUX2, SLC2A3, CLDN7, TMEM151B,
LPCAT1, TERF1, PNMA3, GRID2, ZIC3, USP44, ADD2, UNC13A, LLGL2, BEND4, CDK18, RCC2, KLHDC7A, MFSD6L, KIRREL2, SNRPN, RP5-862P8.2, TTC9, CECR2, SEMA4D, PALM3, ADCY5, SYNDIG1L, RP11-544M22.13, GDPD2,
TENT5B, ERBB2, ZNF204P, AASS, GLT1D1, LHFPL4, GAL3ST3, ARID3B, PSIP1, TRIM24, IGSF9, ST14, SLC29A1, CTSV, L1TD1, IGF2BP3, CRYBG2, HTR7, CACNG7, GPC2, VASH2, HTR2C, SMPDL3B, VWDE, MUC3A,
C13orf42, MBTD1, RP11-554D14.2, ESRP2, TCF15, FXYD6, NXPH2, NASP, ARHGEF16, TRIM71, BNIP3P9, AKAP1, IL17RD, P2RY1, LAPTM4B, TNFRSF8, RHPN1, MARCKSL1, ST6GAL1, HMGB3, CHGA, FAM169A, RBM47, ENTREP1, FEZF1,
FOXD3, NBEAL2, GCNT2, PROKR2, CHD7, ARHGAP45, PRKCQ, APELA, POU3F1, DUSP16, KIF26A, TDRP, GH2, LINGO1, TMEM114, ZDHHC22, FRAS1, HPN, SMO, NUDT10, DCAF12L1, SOX13, TSTD1, RAB17, SEMA6A,
EPHA8, SLC7A8, SEMA5B, TMEM278, MSX2P1, CPVL, ADCYAP1R1, LRRC61, MMP25, NELL2, PDE7A, GRB7, SLC16A9, JPH4, PTPRD, NIPSNAP1, DAZL, ZBED10P, GPR139, NLN, ACVR2B, CARMIL2, RP11-554D14.4, FZD3, RP11-547M24.1,
ITLN2, SCGB3A2, CARD11, RP5-875O13.7, UNC5A, PTPN6, TJP3, HNRNPA1, KRTCAP3, RAC3, BCL9, RAB3C, KDM1A, PDE9A, PAIP2B, NKX1-2, ST6GALNAC3, CDS1, AQP4, PARP1, LRRK1, CCDC177, SYT4, CKMT1A, PIM2
